podosome
Homo sapiens, Harmonizome dataset GO Cellular Component Annotations 2023

An actin-rich adhesion structure characterized by formation upon cell substrate contact and localization at the substrate-attached part of the cell, contain an F-actin-rich core surrounded by a ring structure containing proteins such as vinculin and talin, and have a diameter of 0.5 mm. (Gene Ontology, GO_0002102)

Link: http://amigo.geneontology.org/amigo/term/GO:0002102
Set type: cellular component
Association: gene-cellular component associations from curated gene annotations
Measurement: association by literature curation

Genes (13):
ADAM8, ASAP1, BIN2, DBNL, FERMT3, FSCN1, GSN, KIF9, LCP1, LPXN, SH3PXD2A, SH3PXD2B, VCAM1
